GW867587
Homo sapiens, Probes & Drugs

Targets (9):
- CSNK2A1 (casein kinase 2 alpha 1): inhibitor; biochemical pActivity 6.7
- CSNK2A2 (casein kinase 2 alpha 2): inhibitor; biochemical pActivity 6.43
- CSNK2A3 (casein kinase 2 alpha 3): inhibitor; biochemical pActivity 6.7
- FYN (FYN proto-oncogene, Src family tyrosine kinase): inhibitor; biochemical pActivity 5.93
- PIK3CD (phosphatidylinositol-4,5-bisphosphate 3-kinase catalytic subunit delta): inhibitor; biochemical pActivity 7.88
- PRKD1 (protein kinase D1): inhibitor; biochemical pActivity 6.63
- PRKD2 (protein kinase D2): inhibitor; biochemical pActivity 7.33
- PRKD3 (protein kinase D3): inhibitor; biochemical pActivity 6.99
- TGFBR1 (transforming growth factor beta receptor 1): cellular pActivity 5.43
